# chr20 11097596 11146500

Organism: Gallus gallus
Source: miEAA, miRBase Cluster precursor

microRNAs (2):
gga-mir-6564, gga-mir-6597
